ZNF488 (zinc finger protein 488)
Homo sapiens, ChIP-Atlas target genes

Method: ChIP-seq peaks within 1 kb of the transcription start site, averaged over public experiments; at most 1,000 genes are listed

Genes ranked by mean peak score (138):
- CASC3 (CASC3 exon junction complex subunit)
- STAT6 (signal transducer and activator of transcription 6)
- HOXA9 (homeobox A9)
- HES1 (hes family bHLH transcription factor 1)
- WASF2 (WASP family member 2)
- CAMKK1 (calcium/calmodulin dependent protein kinase kinase 1)
- GBA1 (glucosylceramidase beta 1)
- HOXC5 (homeobox C5)
- CYP4F11 (cytochrome P450 family 4 subfamily F member 11)
- CPN2 (carboxypeptidase N subunit 2)
- SOX8 (SRY-box transcription factor 8)
- LMF1 (lipase maturation factor 1)
- TSHZ2 (teashirt zinc finger homeobox 2)
- TEX19 (testis expressed 19)
- KIAA0319 (KIAA0319)
- TNK2 (tyrosine kinase non receptor 2)
- PAXBP1 (PAX3 and PAX7 binding protein 1)
- HOXB4 (homeobox B4)
- SPDYE14 (speedy/RINGO cell cycle regulator family member E14)
- SPDYE10 (speedy/RINGO cell cycle regulator family member E10)
- COLEC12 (collectin subfamily member 12)
- POLR2J3 (RNA polymerase II subunit J3)
- ZNF829 (zinc finger protein 829)
- ZNF568 (zinc finger protein 568)
- ADAR (adenosine deaminase RNA specific)
- COL6A1 (collagen type VI alpha 1 chain)
- GPR137 (G protein-coupled receptor 137)
- PRDM6 (PR/SET domain 6)
- SPSB1 (splA/ryanodine receptor domain and SOCS box containing 1)
- SPRING1 (SREBF pathway regulator in golgi 1)
- RNFT2 (ring finger protein, transmembrane 2)
- ZNF260 (zinc finger protein 260)
- HEXA (hexosaminidase subunit alpha)
- RAB7B (RAB7B, member RAS oncogene family)
- PRRT4 (proline rich transmembrane protein 4)
- UBE2QL1 (ubiquitin conjugating enzyme E2 QL1)
- ZNF566 (zinc finger protein 566)
- ARSA (arylsulfatase A)
- C2CD2 (C2 calcium dependent domain containing 2)
- RASD2 (RASD family member 2)
- ARFGEF2 (ARF guanine nucleotide exchange factor 2)
- SMOC1 (SPARC related modular calcium binding 1)
- ZNF383 (zinc finger protein 383)
- G0S2 (G0/G1 switch 2)
- SEMA6D (semaphorin 6D)
- ZNF674 (zinc finger protein 674)
- ACTN2 (actinin alpha 2)
- NUF2 (NUF2 component of NDC80 kinetochore complex)
- ZNF850 (zinc finger protein 850)
- LAMP1 (lysosome associated membrane protein 1)
- LRP6 (LDL receptor related protein 6)
- LGR6 (leucine rich repeat containing G protein-coupled receptor 6)
- CD300A (CD300a molecule)
- CATSPERG (catsper channel auxiliary subunit gamma)
- TSC22D4 (TSC22 domain family member 4)
- QSER1 (glutamine and serine rich 1)
- HAGH (hydroxyacylglutathione hydrolase)
- FAHD1 (FAH domain containing oxaloacetate decarboxylase 1)
- BRWD1 (bromodomain and WD repeat domain containing 1)
- NEUROG3 (neurogenin 3)
- SMAP2 (small ArfGAP2)
- KRT13 (keratin 13)
- ASGR2 (asialoglycoprotein receptor 2)
- ZNF233 (zinc finger protein 233)
- RSPH4A (radial spoke head component 4A)
- OBSL1 (obscurin like cytoskeletal adaptor 1)
- INHA (inhibin subunit alpha)
- ZCCHC24 (zinc finger CCHC-type containing 24)
- NEUROG2 (neurogenin 2)
- VPS33A (VPS33A core subunit of CORVET and HOPS complexes)
- ZNF527 (zinc finger protein 527)
- WASHC2A (WASH complex subunit 2A)
- SMG7 (SMG7 nonsense mediated mRNA decay factor)
- DLGAP3 (DLG associated protein 3)
- CLIC1 (CLIC family member 1)
- REXO4 (RNA exonuclease 4)
- DPF1 (double PHD fingers 1)
- RAB5B (RAB5B, member RAS oncogene family)
- PTCH1 (patched 1)
- GFRA3 (GDNF family receptor alpha 3)
- ZNF573 (zinc finger protein 573)
- STX16 (syntaxin 16)
- BRD7 (bromodomain containing 7)
- ANK1 (ankyrin 1)
- DVL2 (dishevelled segment polarity protein 2)
- SLC35E2B (solute carrier family 35 member E2B)
- UBE3B (ubiquitin protein ligase E3B)
- SNRPB (small nuclear ribonucleoprotein polypeptides B and B1)
- TRMO (tRNA methyltransferase O)
- P3H3 (prolyl 3-hydroxylase 3)
- RTTN (rotatin)
- UBE2Q1 (ubiquitin conjugating enzyme E2 Q1)
- CIC (capicua transcriptional repressor)
- LAMTOR5 (late endosomal/lysosomal adaptor, MAPK and MTOR activator 5)
- ZNF292 (zinc finger protein 292)
- THOC3 (THO complex subunit 3)
- NTNG2 (netrin G2)
- ZKSCAN2 (zinc finger with KRAB and SCAN domains 2)
- PINX1 (PIN2 (TERF1) interacting telomerase inhibitor 1)
- MYO3A (myosin IIIA)
- ECE1 (endothelin converting enzyme 1)
- TMEM98 (transmembrane protein 98)
- PLD6 (phospholipase D family member 6)
- KAT6B (lysine acetyltransferase 6B)
- IGDCC4 (immunoglobulin superfamily DCC subclass member 4)
- ETS2 (ETS proto-oncogene 2, transcription factor)
- NME1-NME2 (NME1-NME2 readthrough)
- NME1 (NME/NM23 nucleoside diphosphate kinase 1)
- ZNF335 (zinc finger protein 335)
- PTPRU (protein tyrosine phosphatase receptor type U)
- LRRC59 (leucine rich repeat containing 59)
- MAP4 (microtubule associated protein 4)
- INKA2 (inka box actin regulator 2)
- DDX20 (DEAD-box helicase 20)
- RNASEK (ribonuclease K)
- MDGA1 (MAM domain containing glycosylphosphatidylinositol anchor 1)
- ZSCAN22 (zinc finger and SCAN domain containing 22)
- SP8 (Sp8 transcription factor)
- VPS37A (VPS37A subunit of ESCRT-I)
- CNOT7 (CCR4-NOT transcription complex subunit 7)
- KISS1 (KiSS-1 metastasis suppressor)
- ZNF529 (zinc finger protein 529)
- DYNLT2B (dynein light chain Tctex-type 2B)
- CA11 (carbonic anhydrase 11 (inactive))
- PRLH (prolactin releasing hormone)
- NDUFS7 (NADH:ubiquinone oxidoreductase core subunit S7)
- ERRFI1 (ERBB receptor feedback inhibitor 1)
- CSRNP2 (cysteine and serine rich nuclear protein 2)
- ATXN7L2 (ataxin 7 like 2)
- SMG8 (SMG8 nonsense mediated mRNA decay factor)
- H4C3 (H4 clustered histone 3)
- DDX3X (DEAD-box helicase 3 X-linked)
- TTC1 (tetratricopeptide repeat domain 1)
- ZNF565 (zinc finger protein 565)
- ZNF146 (zinc finger protein 146)
- ASPHD1 (aspartate beta-hydroxylase domain containing 1)
- MRPS15 (mitochondrial ribosomal protein S15)
- DBF4B (DBF4B-CDC7 kinase regulatory subunit)
